# uridine transmembrane transporter activity

Organism: Danio rerio
Source: Gene Ontology annotations
Aspect: molecular function
Evidence codes: IEA electronic annotation

Enables the transfer of uridine, uracil riboside, from one side of a membrane to the other.

Genes annotated directly (2):
- slc29a1b (solute carrier family 29 member 1b): enables, IEA
- slc29a2 (solute carrier family 29 member 2): enables, IEA

Identifier: GO:0015213
Parent terms: is a pyrimidine nucleoside transmembrane transporter activity
